HP_THYROID_ADENOMA
Homo sapiens, MSigDB 2026.2.Hs, Human Phenotype Ontology

Thyroid adenoma. The presence of a adenoma of the thyroid gland. [https://orcid.org/0000-0002-0736-9199]

Exact source: HP:0000854

Members (11):
- APC (APC regulator of Wnt signaling pathway)
- CASP10 (caspase 10)
- CDC73 (cell division cycle 73)
- CDKN1B (cyclin dependent kinase inhibitor 1B)
- FAS (Fas cell surface death receptor)
- FASLG (Fas ligand)
- HEPACAM (hepatic and glial cell adhesion molecule)
- MEN1 (menin 1)
- MSH3 (mutS homolog 3)
- PIK3CA (phosphatidylinositol-4,5-bisphosphate 3-kinase catalytic subunit alpha)
- PTEN (phosphatase and tensin homolog)
